Organism: Caenorhabditis elegans
Source: Alliance of Genome Resources disease annotations
Evidence codes: IEA electronic annotation

Associated genes (1):
- arx-1 (Actin-related protein 3): implicated via orthology, IEA based on ACTR3 (Hsa)

Disease: opisthorchiasis
A parasitic helminthiasis infectious disease that involves parasitic infection of the liver, pancreas and gall bladder by Opisthorchis viverrini or Opisthorchis felineus. The symptoms include dyspepsia, abdominal pain, diarrhea, constipation, hepatomegaly, cholangitis, cholecystitis, and cholangiocarcinoma.
Identifier: DOID:13768
Synonyms: infection by Opisthorchis; opisthorchiases
Parent terms: is a gallbladder disease; is a pancreas disease; is a liver disease; is a fasciolopsiasis
